Organism: Homo sapiens
Source: Harmonizome dataset GeneRIF Biological Term Annotations
Set type: biological term
Association: gene-biological term associations from literature-supported statements describing functions of genes
Measurement: association by literature curation

Genes (2):
- STN1 (STN1 subunit of CST complex)
- TERC (telomerase RNA component)

Gene set: obfc1
oligonucleotide/oligosaccharide-binding fold containing 1. OBFC1 and C17ORF68 (MIM 613129) are subunits of an alpha accessory factor (AAF) that stimulates the activity of DNA polymerase-alpha-primase (see MIM 176636), the enzyme that initiates DNA replication (Casteel et al., 2009 [PubMed 19119139]). OBFC1 also appears to function in a telomere-associated complex with C17ORF68 and TEN1 (C17ORF106; MIM 613130) (Miyake et al., 2009 [PubMed 19854130]).[supplied by OMIM, Nov 2009] (NCBI Entrez Gene Database, 79991)
